Relations of Homo sapiens NAA40 in curated interaction databases, through Pathway Commons (part 1 of 2)

NAA40 interacts with AAK1 (BioGRID) [PMID 33916271]; AARS1 (BioGRID) [PMID 33916271]; AASDHPPT (BioGRID) [PMID 33916271]; ABCD3 (BioGRID) [PMID 33916271]; ABCE1 (BioGRID) [PMID 33916271]; ABCF1 (BioGRID) [PMID 33916271]; ABLIM1 (BioGRID) [PMID 33916271]; ACACA (BioGRID) [PMID 33916271]; ACACB (BioGRID) [PMID 33916271]; ACBD3 (BioGRID) [PMID 33916271]; ACIN1 (BioGRID) [PMID 33916271]; ACLY (BioGRID) [PMID 33916271]; ACOT7 (BioGRID) [PMID 33916271]; ACTA1 (BioGRID) [PMID 33916271]; ACTB (BioGRID) [PMID 33961781]; ADAR (BioGRID) [PMID 33916271]; ADD1 (BioGRID) [PMID 33916271]; ADD3 (BioGRID) [PMID 33916271]; ADNP (BioGRID) [PMID 33916271]; AFF4 (BioGRID) [PMID 33916271]; AFG3L2 (BioGRID) [PMID 33916271]; AFTPH (BioGRID) [PMID 33916271]; AGFG1 (BioGRID) [PMID 33916271]; AHCTF1 (BioGRID) [PMID 33916271]; AHCY (BioGRID) [PMID 33916271].
NAA40 interacts with AHNAK (BioGRID) [PMID 33916271]; AHNAK2 (BioGRID) [PMID 33916271]; AHSA1 (BioGRID) [PMID 33916271]; AK2 (BioGRID) [PMID 33916271]; AKAP1 (BioGRID) [PMID 33916271]; AKAP12 (BioGRID) [PMID 33916271]; ALDH1A2 (BioGRID) [PMID 33916271]; ALDH3A2 (BioGRID) [PMID 33916271]; ALDOA (BioGRID) [PMID 33916271]; ALDOC (BioGRID) [PMID 33916271]; ALMS1 (BioGRID) [PMID 33916271]; ANAPC4 (BioGRID) [PMID 33916271]; ANGEL2 (IntAct/BioGRID) [PMID 28514442, 33961781]; ANK2 (BioGRID) [PMID 33916271]; ANKHD1 (BioGRID) [PMID 33916271]; ANKRD17 (BioGRID) [PMID 33916271]; ANKRD26 (BioGRID) [PMID 33916271]; ANKRD28 (BioGRID) [PMID 33916271]; ANKS1A (BioGRID) [PMID 33916271]; ANP32E (BioGRID) [PMID 33916271]; AP2B1 (BioGRID) [PMID 33916271]; AP2M1 (BioGRID) [PMID 33916271]; AP3D1 (BioGRID) [PMID 33916271]; APBB1 (BioGRID) [PMID 33916271]; ARCN1 (BioGRID) [PMID 33916271].
NAA40 interacts with ARFGAP1 (BioGRID) [PMID 33916271]; ARFIP1 (BioGRID) [PMID 33916271]; ARHGAP21 (BioGRID) [PMID 33916271]; ARHGAP35 (BioGRID) [PMID 33916271]; ARHGDIA (BioGRID) [PMID 33916271]; ARID2 (BioGRID) [PMID 33916271]; ATAD5 (BioGRID) [PMID 33916271]; ATF7IP (BioGRID) [PMID 33916271]; ATG2B (BioGRID) [PMID 33916271]; ATG7 (IntAct/BioGRID) [PMID 28514442, 33961781]; ATIC (BioGRID) [PMID 33916271]; ATP1A1 (BioGRID) [PMID 33916271]; ATP5F1A (BioGRID) [PMID 33916271]; ATP5F1B (BioGRID) [PMID 33916271]; ATP6V1A (BioGRID) [PMID 33916271]; ATRX (BioGRID) [PMID 33916271]; ATXN2L (BioGRID) [PMID 33916271]; BAG3 (BioGRID) [PMID 33916271]; BAZ1A (BioGRID) [PMID 33916271]; BAZ1B (BioGRID) [PMID 33916271]; BAZ2A (BioGRID) [PMID 33916271]; BCLAF1 (BioGRID) [PMID 33916271]; BCOR (BioGRID) [PMID 33916271]; BOD1L1 (BioGRID) [PMID 33916271]; BOLA2 (BioGRID) [PMID 33916271].
NAA40 interacts with BOLA2B (BioGRID) [PMID 33916271]; BRAP (BioGRID) [PMID 33916271]; BTAF1 (BioGRID) [PMID 33916271]; BTF3 (IntAct/BioGRID) [PMID 32296183, 33916271]; BTF3L4 (BioGRID) [PMID 33916271]; BUB1B (BioGRID) [PMID 33916271]; C11orf58 (BioGRID) [PMID 33916271]; C1QBP (BioGRID) [PMID 33916271]; C1orf52 (BioGRID) [PMID 33916271]; CACYBP (BioGRID) [PMID 33916271]; CALD1 (BioGRID) [PMID 33916271]; CALM1 (BioGRID) [PMID 33916271]; CALM2 (BioGRID) [PMID 33916271]; CALM3 (BioGRID) [PMID 33916271]; CALML5 (BioGRID) [PMID 33916271]; CAMK4 (BioGRID) [PMID 33916271]; CAMSAP1 (BioGRID) [PMID 33916271]; CAMSAP2 (BioGRID) [PMID 33916271]; CAND1 (BioGRID) [PMID 33916271]; CAPZA1 (BioGRID) [PMID 33916271]; CAPZA2 (BioGRID) [PMID 33916271]; CARMIL1 (BioGRID) [PMID 33916271]; CASP3 (BioGRID) [PMID 33916271]; CAST (BioGRID) [PMID 33916271]; CBS (BioGRID) [PMID 33916271].
NAA40 interacts with CBX1 (BioGRID) [PMID 33916271]; CBX3 (BioGRID) [PMID 33916271]; CC2D1A (BioGRID) [PMID 33916271]; CCDC124 (BioGRID) [PMID 33916271]; CCDC43 (BioGRID) [PMID 33916271]; CCDC50 (BioGRID) [PMID 33916271]; CCDC85C (BioGRID) [PMID 33916271]; CCNK (BioGRID) [PMID 33916271]; CCNT1 (BioGRID) [PMID 33916271]; CCT2 (BioGRID) [PMID 33916271]; CCT3 (BioGRID) [PMID 33916271]; CCT4 (BioGRID) [PMID 33916271]; CCT7 (BioGRID) [PMID 33916271]; CCT8 (BioGRID) [PMID 33916271]; CDC37 (BioGRID) [PMID 33916271]; CDC5L (BioGRID) [PMID 33916271]; CDK12 (BioGRID) [PMID 33916271]; CDK2 (BioGRID) [PMID 33916271]; CDKN2AIP (BioGRID) [PMID 33916271]; CDV3 (BioGRID) [PMID 33916271]; CEP170 (BioGRID) [PMID 33916271]; CEP44 (BioGRID) [PMID 33916271]; CETN2 (BioGRID) [PMID 22939629]; CFDP1 (BioGRID) [PMID 33916271]; CFL1 (BioGRID) [PMID 33916271].
NAA40 interacts with CGNL1 (BioGRID) [PMID 33916271]; CHAMP1 (BioGRID) [PMID 33916271]; CHD1 (BioGRID) [PMID 33916271]; CHD3 (BioGRID) [PMID 33916271]; CHD4 (BioGRID) [PMID 33916271]; CHERP (BioGRID) [PMID 33916271]; CHMP2B (BioGRID) [PMID 33916271]; CHMP4B (BioGRID) [PMID 33916271]; CHTOP (BioGRID) [PMID 33916271]; CIAPIN1 (BioGRID) [PMID 33916271]; CIC (BioGRID) [PMID 33916271]; CIT (BioGRID) [PMID 31586073]; CIZ1 (BioGRID) [PMID 33916271]; CKAP2 (BioGRID) [PMID 33916271]; CKAP5 (BioGRID) [PMID 33916271]; CKB (BioGRID) [PMID 33916271]; CLIC1 (BioGRID) [PMID 33916271]; CLINT1 (BioGRID) [PMID 33916271]; CLMN (BioGRID) [PMID 33916271]; CNN3 (BioGRID) [PMID 33916271]; COIL (BioGRID) [PMID 33916271]; COPB1 (BioGRID) [PMID 33916271]; COPG2 (BioGRID) [PMID 33916271]; COPS4 (BioGRID) [PMID 33916271]; CORO1B (BioGRID) [PMID 33916271].
NAA40 interacts with CPNE3 (BioGRID) [PMID 33916271]; CPSF3 (BioGRID) [PMID 33916271]; CPSF6 (BioGRID) [PMID 33916271]; CRABP2 (BioGRID) [PMID 33916271]; CRACD (BioGRID) [PMID 33916271]; CSDE1 (BioGRID) [PMID 33916271]; CSNK2B (BioGRID) [PMID 33916271]; CSTB (BioGRID) [PMID 33916271]; CSTPP1 (BioGRID) [PMID 33916271]; CTCF (BioGRID) [PMID 33916271]; CTNND1 (BioGRID) [PMID 33916271]; CTPS1 (BioGRID) [PMID 33916271]; CTTN (BioGRID) [PMID 33916271]; CUL3 (BioGRID) [PMID 35563538]; CWC15 (BioGRID) [PMID 33916271]; CYB5R3 (BioGRID) [PMID 33916271]; CYCS (BioGRID) [PMID 33916271]; DARS1 (BioGRID) [PMID 33916271]; DBN1 (BioGRID) [PMID 33916271]; DBNL (BioGRID) [PMID 33916271]; DCP1A (BioGRID) [PMID 33916271]; DCTN1 (BioGRID) [PMID 33916271]; DDB1 (BioGRID) [PMID 33916271]; DDRGK1 (BioGRID) [PMID 33916271]; DDX10 (BioGRID) [PMID 33916271].
NAA40 interacts with DDX17 (BioGRID) [PMID 33916271]; DDX21 (BioGRID) [PMID 33916271]; DDX3X (BioGRID) [PMID 33916271]; DDX42 (BioGRID) [PMID 33916271]; DDX46 (BioGRID) [PMID 33916271]; DDX5 (BioGRID) [PMID 33916271]; DDX50 (BioGRID) [PMID 33916271]; DEPDC1B (BioGRID) [PMID 33916271]; DHX16 (BioGRID) [PMID 22939629]; DHX29 (BioGRID) [PMID 33916271]; DHX30 (BioGRID) [PMID 33916271]; DHX38 (BioGRID) [PMID 33916271]; DIDO1 (BioGRID) [PMID 33916271]; DIS3 (BioGRID) [PMID 33916271]; DKC1 (BioGRID) [PMID 33916271]; DLD (BioGRID) [PMID 33916271]; DLGAP5 (BioGRID) [PMID 33916271]; DNAJB1 (BioGRID) [PMID 33916271]; DNM1L (BioGRID) [PMID 33916271]; DNM2 (BioGRID) [PMID 33916271]; DNMT1 (BioGRID) [PMID 33916271]; DNTTIP2 (BioGRID) [PMID 33916271]; DPYSL2 (BioGRID) [PMID 33916271]; DPYSL3 (BioGRID) [PMID 33916271]; DPYSL4 (BioGRID) [PMID 33916271].
NAA40 interacts with DSC1 (BioGRID) [PMID 33916271]; DSG1 (BioGRID) [PMID 33916271]; DSG2 (BioGRID) [PMID 33916271]; DSP (BioGRID) [PMID 33916271]; DST (BioGRID) [PMID 33916271]; DUT (BioGRID) [PMID 33916271]; DVL2 (BioGRID) [PMID 33916271]; DYNLL1 (BioGRID) [PMID 33916271]; EBNA1BP2 (BioGRID) [PMID 33916271]; ECD (BioGRID) [PMID 33916271]; ECH1 (BioGRID) [PMID 33916271]; EDC3 (BioGRID) [PMID 33916271]; EDC4 (BioGRID) [PMID 33916271]; EDF1 (BioGRID) [PMID 33916271]; EED (BioGRID) [PMID 24457600]; EEF1A2 (BioGRID) [PMID 33916271]; EEF1B2 (BioGRID) [PMID 33916271]; EEF1G (BioGRID) [PMID 33916271]; EFTUD2 (BioGRID) [PMID 33916271]; EGLN1 (BioGRID) [PMID 33916271]; EHBP1 (BioGRID) [PMID 33916271]; EIF2A (BioGRID) [PMID 33916271]; EIF2S3 (BioGRID) [PMID 33916271]; EIF3A (BioGRID) [PMID 33916271]; EIF3C (BioGRID) [PMID 33916271].
NAA40 interacts with EIF3D (BioGRID) [PMID 33916271]; EIF3G (BioGRID) [PMID 33916271]; EIF3I (BioGRID) [PMID 33916271]; EIF4B (BioGRID) [PMID 33916271]; EIF4G2 (BioGRID) [PMID 33916271]; EIF4G3 (BioGRID) [PMID 33916271]; EIF4H (BioGRID) [PMID 33916271]; EIF5 (BioGRID) [PMID 33916271]; EIF5B (BioGRID) [PMID 33916271]; EIF6 (BioGRID) [PMID 33916271]; ELF2 (BioGRID) [PMID 33916271]; ELOA (BioGRID) [PMID 33916271]; ELOB (BioGRID) [PMID 33916271]; EMD (BioGRID) [PMID 33916271]; EMSY (BioGRID) [PMID 33916271]; ENAH (BioGRID) [PMID 33916271]; ENO1 (BioGRID) [PMID 33916271]; ENSA (BioGRID) [PMID 33916271]; EP400 (BioGRID) [PMID 33916271]; EPB41 (BioGRID) [PMID 33916271]; EPB41L2 (BioGRID) [PMID 33916271]; EPB41L3 (BioGRID) [PMID 33916271]; EPRS1 (BioGRID) [PMID 33916271]; EPS15 (BioGRID) [PMID 33916271]; EPS15L1 (BioGRID) [PMID 33916271].
NAA40 interacts with ERBIN (BioGRID) [PMID 33916271]; ERC1 (BioGRID) [PMID 33916271]; ERCC6L (BioGRID) [PMID 33916271]; ERH (BioGRID) [PMID 33916271]; ESD (BioGRID) [PMID 33916271]; ESF1 (BioGRID) [PMID 33916271]; ESYT1 (BioGRID) [PMID 33916271]; ETF1 (BioGRID) [PMID 33916271]; ETFA (BioGRID) [PMID 33916271]; EXOSC10 (BioGRID) [PMID 33916271]; FABP5 (BioGRID) [PMID 33916271]; FAM114A2 (BioGRID) [PMID 33916271]; FAM169A (BioGRID) [PMID 33916271]; FAM193A (BioGRID) [PMID 33916271]; FAM193B (BioGRID) [PMID 33916271]; FAM50A (BioGRID) [PMID 33916271]; FARSB (BioGRID) [PMID 33916271]; FASN (BioGRID) [PMID 33916271]; FEN1 (BioGRID) [PMID 33916271]; FERMT2 (BioGRID) [PMID 33916271]; FHIP1B (IntAct) [PMID 34882091]; FHOD1 (BioGRID) [PMID 33916271]; FKBP15 (BioGRID) [PMID 33916271]; FKBP3 (BioGRID) [PMID 33916271]; FKBP4 (BioGRID) [PMID 33916271].
NAA40 interacts with FLNA (BioGRID) [PMID 33916271]; FLOT2 (BioGRID) [PMID 33916271]; FLYWCH2 (BioGRID) [PMID 33916271]; FOXA1 (BioGRID) [PMID 25609649]; FOXB1 (BioGRID) [PMID 25609649]; FOXL1 (BioGRID) [PMID 25609649]; FTSJ3 (BioGRID) [PMID 33916271]; G3BP1 (BioGRID) [PMID 33916271]; G6PD (BioGRID) [PMID 33916271]; GAK (BioGRID) [PMID 33916271]; GAPDH (BioGRID) [PMID 33916271]; GAPVD1 (BioGRID) [PMID 33916271]; GART (BioGRID) [PMID 33916271]; GCN1 (BioGRID) [PMID 33916271]; GEMIN5 (BioGRID) [PMID 33916271]; GFPT1 (BioGRID) [PMID 33916271]; GGA3 (BioGRID) [PMID 33916271]; GIGYF2 (BioGRID) [PMID 33916271]; GLO1 (BioGRID) [PMID 33916271]; GLOD4 (BioGRID) [PMID 33916271]; GLRX3 (IntAct/BioGRID) [PMID 28514442, 33961781]; GLUD1 (BioGRID) [PMID 33916271]; GMPS (BioGRID) [PMID 33916271]; GNL2 (BioGRID) [PMID 33916271]; GNL3 (BioGRID) [PMID 33916271].
NAA40 interacts with GNL3L (BioGRID) [PMID 33916271]; GOLGA5 (BioGRID) [PMID 33916271]; GOLGB1 (BioGRID) [PMID 33916271]; GORASP2 (BioGRID) [PMID 33916271]; GPALPP1 (BioGRID) [PMID 33916271]; GPATCH1 (BioGRID) [PMID 33916271]; GPATCH4 (BioGRID) [PMID 33916271]; GPHN (BioGRID) [PMID 33916271]; GPI (BioGRID) [PMID 33916271]; GPKOW (BioGRID) [PMID 33916271]; GPRIN1 (BioGRID) [PMID 33916271]; GSE1 (BioGRID) [PMID 33916271]; GSR (BioGRID) [PMID 33916271]; GTF2A1 (BioGRID) [PMID 33916271]; GTF2E1 (BioGRID) [PMID 33916271]; GTF2E2 (BioGRID) [PMID 33916271]; GTF2F2 (BioGRID) [PMID 33916271]; GTF2I (BioGRID) [PMID 33916271]; GTF3C4 (BioGRID) [PMID 33916271]; GTPBP4 (BioGRID) [PMID 33916271]; H1-4 (BioGRID) [PMID 33916271]; H2AC20 (BioGRID) [PMID 25619998]; H2AC21 (IntAct/BioGRID) [PMID 28514442]; H2BC13 (BioGRID) [PMID 33916271]; H2BC21 (BioGRID) [PMID 35271311].
NAA40 interacts with H4C1 (IntAct/DIP/BioGRID) [PMID 25619998, 30804502, 33916271]; H4C11 (IntAct/DIP/BioGRID) [PMID 25619998, 30804502, 33916271]; H4C12 (IntAct/DIP/BioGRID) [PMID 25619998, 30804502, 33916271]; H4C13 (IntAct/DIP/BioGRID) [PMID 25619998, 30804502, 33916271]; H4C14 (IntAct/DIP/BioGRID) [PMID 25619998, 30804502, 33916271]; H4C15 (IntAct/DIP/BioGRID) [PMID 25619998, 30804502, 33916271]; H4C16 (IntAct/DIP/BioGRID) [PMID 25619998, 30804502, 33916271]; H4C2 (IntAct/DIP/BioGRID) [PMID 25619998, 30804502, 33916271]; H4C3 (IntAct/DIP/BioGRID) [PMID 25619998, 30804502, 33916271]; H4C4 (IntAct/DIP/BioGRID) [PMID 25619998, 30804502, 33916271]; H4C5 (IntAct/DIP/BioGRID) [PMID 25619998, 30804502, 33916271]; H4C6 (IntAct/DIP/BioGRID) [PMID 25619998, 30804502, 33916271]; H4C8 (IntAct/DIP/BioGRID) [PMID 25619998, 30804502, 33916271]; H4C9 (IntAct/DIP/BioGRID) [PMID 25619998, 30804502, 33916271]; HAUS6 (BioGRID) [PMID 33916271]; HCFC1 (BioGRID) [PMID 33916271]; HDGFL2 (BioGRID) [PMID 33916271]; HDLBP (BioGRID) [PMID 33916271]; HEATR1 (BioGRID) [PMID 33916271]; HELLS (BioGRID) [PMID 33916271]; HELZ (BioGRID) [PMID 33916271]; HERC4 (BioGRID) [PMID 33916271]; HERC5 (BioGRID) [PMID 33916271]; HINT1 (BioGRID) [PMID 33916271]; HLCS (BioGRID) [PMID 33916271].
NAA40 interacts with HMGA1 (BioGRID) [PMID 33916271, 35271311]; HMGN2 (BioGRID) [PMID 33916271, 35271311]; HMGN5 (BioGRID) [PMID 35271311]; HNRNPA1 (BioGRID) [PMID 33916271]; HNRNPAB (BioGRID) [PMID 33916271]; HNRNPCL2 (BioGRID) [PMID 33961781]; HNRNPF (BioGRID) [PMID 33916271]; HNRNPH1 (BioGRID) [PMID 33916271]; HNRNPK (BioGRID) [PMID 33916271]; HNRNPM (BioGRID) [PMID 33916271]; HNRNPU (BioGRID) [PMID 33916271]; HNRNPUL1 (BioGRID) [PMID 33916271]; HP1BP3 (BioGRID) [PMID 33916271]; HSP90AA1 (BioGRID) [PMID 33916271]; HSP90AB1 (BioGRID) [PMID 33916271]; HSP90B1 (BioGRID) [PMID 33916271]; HSPA1A (BioGRID) [PMID 33916271]; HSPA1B (BioGRID) [PMID 33916271]; HSPA4 (BioGRID) [PMID 33916271]; HSPA7 (BioGRID) [PMID 33916271]; HSPA8 (BioGRID) [PMID 33916271]; HSPA9 (BioGRID) [PMID 33916271]; HSPD1 (BioGRID) [PMID 33916271]; HSPH1 (BioGRID) [PMID 33916271]; HTATSF1 (BioGRID) [PMID 33916271].
NAA40 interacts with IARS2 (BioGRID) [PMID 33916271]; IBTK (BioGRID) [PMID 33916271]; ICE1 (BioGRID) [PMID 33916271]; IDH1 (BioGRID) [PMID 33916271]; IGBP1 (BioGRID) [PMID 33916271]; IGF2BP1 (BioGRID) [PMID 33916271]; IGF2BP2 (BioGRID) [PMID 33916271]; IGF2BP3 (BioGRID) [PMID 33916271]; ILF3 (BioGRID) [PMID 33916271]; ILKAP (BioGRID) [PMID 33916271]; IMPDH2 (BioGRID) [PMID 33916271]; IRAK1 (BioGRID) [PMID 33916271]; IRF2BP2 (BioGRID) [PMID 33916271]; IRS2 (BioGRID) [PMID 33916271]; IRS4 (BioGRID) [PMID 33916271]; IST1 (BioGRID) [PMID 33916271]; ISYNA1 (BioGRID) [PMID 33916271]; JPT1 (BioGRID) [PMID 33916271]; JPT2 (BioGRID) [PMID 33916271]; JUP (BioGRID) [PMID 33916271]; KARS1 (BioGRID) [PMID 33916271]; KCTD12 (BioGRID) [PMID 33916271]; KDF1 (BioGRID) [PMID 32239614]; KDM3B (BioGRID) [PMID 33916271]; KEAP1 (BioGRID) [PMID 33916271].
NAA40 interacts with KHSRP (BioGRID) [PMID 33916271]; KIAA1143 (BioGRID) [PMID 33916271]; KIAA1217 (BioGRID) [PMID 33916271]; KIAA1671 (BioGRID) [PMID 33916271]; KIF11 (BioGRID) [PMID 33916271]; KIF23 (BioGRID) [PMID 33916271]; KIF4A (BioGRID) [PMID 33916271]; KIF5B (BioGRID) [PMID 33916271, 35271311]; KLC1 (BioGRID) [PMID 33916271]; KLC2 (BioGRID) [PMID 35271311]; KLC4 (BioGRID) [PMID 35271311]; KMT2A (BioGRID) [PMID 33916271]; KNL1 (BioGRID) [PMID 33916271]; KNOP1 (BioGRID) [PMID 33916271]; KPNB1 (BioGRID) [PMID 33916271]; KRT18 (BioGRID) [PMID 33916271]; KTN1 (BioGRID) [PMID 33916271]; L3MBTL2 (BioGRID) [PMID 33916271]; LARP1 (BioGRID) [PMID 33916271]; LARS1 (BioGRID) [PMID 33916271]; LASP1 (BioGRID) [PMID 33916271]; LDHA (BioGRID) [PMID 33916271]; LDHB (BioGRID) [PMID 33916271]; LENG8 (BioGRID) [PMID 33916271]; LIG3 (BioGRID) [PMID 33916271].
NAA40 interacts with LIMA1 (BioGRID) [PMID 33916271]; LIMCH1 (BioGRID) [PMID 33961781]; LIMD1 (BioGRID) [PMID 33916271]; LPP (BioGRID) [PMID 33916271]; LRBA (BioGRID) [PMID 33916271]; LRRC59 (BioGRID) [PMID 33916271]; LSG1 (BioGRID) [PMID 33916271]; LSM14A (BioGRID) [PMID 33916271]; LTA4H (BioGRID) [PMID 33916271]; LTV1 (BioGRID) [PMID 33916271]; LYPLA2 (BioGRID) [PMID 33916271]; LZIC (BioGRID) [PMID 33916271]; MACF1 (BioGRID) [PMID 33916271]; MACROH2A1 (IntAct/BioGRID) [PMID 28514442, 33916271, 33961781]; MAP1A (BioGRID) [PMID 33916271]; MAP1B (BioGRID) [PMID 33916271]; MAP4 (BioGRID) [PMID 33916271]; MAP7D3 (BioGRID) [PMID 33916271]; MAPRE2 (BioGRID) [PMID 33916271]; MARCKS (BioGRID) [PMID 33916271]; MARS1 (BioGRID) [PMID 33916271]; MASTL (BioGRID) [PMID 33916271]; MATR3 (BioGRID) [PMID 33916271]; MAVS (BioGRID) [PMID 33916271]; MCCC1 (BioGRID) [PMID 33916271].
NAA40 interacts with MCM2 (IntAct/BioGRID) [PMID 28514442, 33961781]; MCM4 (BioGRID) [PMID 33916271]; MDH2 (BioGRID) [PMID 33916271]; ME2 (BioGRID) [PMID 33916271]; MED1 (BioGRID) [PMID 33916271]; MEPCE (BioGRID) [PMID 33916271]; METAP1 (IntAct/BioGRID) [PMID 28514442, 33961781]; MIF (BioGRID) [PMID 33916271]; MKI67 (BioGRID) [PMID 33916271]; MLH1 (BioGRID) [PMID 33916271]; MOB3A (BioGRID) [PMID 33916271]; MPRIP (BioGRID) [PMID 33916271, 33961781]; MRE11 (BioGRID) [PMID 33916271]; MRPL12 (BioGRID) [PMID 33916271]; MRPL37 (BioGRID) [PMID 33916271]; MRTFB (BioGRID) [PMID 33916271]; MSH6 (BioGRID) [PMID 33916271]; MTA2 (BioGRID) [PMID 33916271]; MTCH2 (BioGRID) [PMID 33916271]; MTDH (BioGRID) [PMID 33916271]; MTHFD1 (BioGRID) [PMID 33916271]; MTPN (BioGRID) [PMID 33916271]; MYBBP1A (BioGRID) [PMID 33916271]; MYH10 (BioGRID) [PMID 33916271]; MYH9 (BioGRID) [PMID 33916271].
NAA40 interacts with MYL6 (BioGRID) [PMID 33916271]; MYO1B (BioGRID) [PMID 33916271]; MYO6 (BioGRID) [PMID 33916271]; NAA15 (BioGRID) [PMID 33916271]; NACA (BioGRID) [PMID 33916271]; NACC1 (BioGRID) [PMID 33916271]; NAF1 (BioGRID) [PMID 33916271]; NAMPT (BioGRID) [PMID 33916271]; NANP (BioGRID) [PMID 33916271]; NAP1L1 (BioGRID) [PMID 33916271]; NAP1L4 (BioGRID) [PMID 33916271]; NASP (BioGRID) [PMID 33916271]; NAT10 (BioGRID) [PMID 33916271]; NBN (BioGRID) [PMID 33916271]; NCAPH (BioGRID) [PMID 33916271]; NCL (BioGRID) [PMID 33916271]; NCOA7 (BioGRID) [PMID 33916271]; NDRG1 (BioGRID) [PMID 33916271]; NEBL (BioGRID) [PMID 33916271]; NEDD1 (BioGRID) [PMID 33916271]; NEK1 (BioGRID) [PMID 33916271]; NEK9 (BioGRID) [PMID 33916271]; NELFE (BioGRID) [PMID 33916271]; NIBAN2 (BioGRID) [PMID 33916271]; NIPBL (BioGRID) [PMID 33916271].